nonsyndromic congenital nail disorder 1
Xenopus tropicalis, Alliance of Genome Resources disease annotations

A nonsyndromic congenital nail disorder that is characterized by excessive longitudinal striations and numerous superficial pits on the nails, which have a distinctive rough, sand paper-like appearance.

Identifier: DOID:0080079
Synonyms: claw-shaped nails; ISOLATED NAIL ANOMALY; isolated onychodystrophy totalis; NDNC10; nonsyndromic congenital nail disorder 10; twenty-nail dystrophy
Parent terms: is a autosomal dominant disease; is a nonsyndromic congenital nail disorder
Evidence codes: IEA electronic annotation

Associated genes (1):
- fzd6 (frizzled class receptor 6): implicated via orthology, IEA based on FZD6 (Hsa)
